# alanine-tRNA ligase activity

Organism: Sus scrofa
Source: Gene Ontology annotations
Aspect: molecular function
Evidence codes: IBA biological aspect of ancestor; IEA electronic annotation

Catalysis of the reaction: ATP + L-alanine + tRNA(Ala) = AMP + diphosphate + L-alanyl-tRNA(Ala).

Genes annotated directly (3):
- AARSD1 (alanyl-tRNA synthetase domain containing 1): enables, IEA
- AARS1 (alanyl-tRNA synthetase 1): enables, IEA; IBA
- AARS2 (alanyl-tRNA synthetase 2, mitochondrial): enables, IEA; IBA

Identifier: GO:0004813
Synonyms: alanyl-tRNA synthetase activity
Parent terms: is a aminoacyl-tRNA ligase activity
